Organism: Mus musculus
Source: Rat Genome Database disease ontology annotations
Further genes annotated only to more specific terms: 10340
Evidence codes: EXP inferred from experiment; ISO sequence orthology

Genes annotated directly (9):
- Gata2 (GATA binding protein 2): ISO from ClinVar PMID:23502222
- Pitx3 (paired-like homeodomain transcription factor 3): ISO from CTD PMID:16565358
- Atp7a (ATPase, copper transporting, alpha polypeptide): ISO from CTD PMID:22815746
- Prps1 (phosphoribosyl pyrophosphate synthetase 1): ISO PMID:7593598
- Gdnf (glial cell line derived neurotrophic factor): ISO from CTD PMID:19894114
- Aldh5a1 (aldhehyde dehydrogenase family 5, subfamily A1): ISO from CTD PMID:29031482
- Trp73 (transformation related protein 73): EXP from CTD PMID:24190996
- Plat (plasminogen activator, tissue): ISO from CTD PMID:22436003
- Cndp1 (carnosine dipeptidase 1): ISO from CTD PMID:4673339

Disease: Neurologic Manifestations
Clinical signs and symptoms caused by nervous system injury or dysfunction.
Identifier: DOID:9003814
Synonyms: Focal Neurologic Deficit; Focal Neurologic Deficits; Neurological Manifestation; Neurological Manifestations; Neurologic Deficit; Neurologic Deficits
Parent terms: is a nervous system disease; is a Signs and Symptoms
Child terms with annotated genes: sensory system disease (9808); immunodeficiency 26 (1); visual epilepsy (172); neurogenic bladder (17); pupil disease (24); somatoform disorder (79); sleep disorder (394); Neuromuscular Manifestations (1300); Pain (515); Neurogenic Inflammation (15); Paresis (67); Neurobehavioral Manifestations (2158); Meningism (1); Orthostatic Intolerance (15); Abnormal Reflexes (91); Paralysis (458); Voice Disorders (10); Neurologic Gait Disorders (136); Bilateral Vestibulopathy (1); Vertigo (209); Dyskinesias (1122)
